# Bile Acid Biosynthesis

Organism: Homo sapiens
Source: SMPDB, Enrichment Map gene sets

Genes (17):
LIPA, AKR1D1, CYP46A1, ACOX2, SLC27A5, CYP27A1, BAAT, HSD3B7, CYP39A1, AMACR, CYP7B1, CYP7A1, AKR1C4, CYP8B1, SCP2, CH25H, HSD17B4

Identifier: SMP0000035
